# rolandic epilepsy, impaired intellectual development, and speech dyspraxia, X-linked

Organism: Homo sapiens
Source: GenCC gene-disease validity submissions

Genes (1):
- SRPX2 (sushi repeat containing protein X-linked 2): limited (x-linked, Labcorp Genetics (formerly Invitae)) PMID:23352160 PMID:25167861; limited (x-linked, PanelApp Australia) PMID:16497722 PMID:23871722

Shown not to apply (1):
- SRPX2 : disputed evidence (x-linked, Ambry Genetics)

Identifier: MONDO:0010388
